Organism: Mus musculus
Source: CellMarker 2.0
Tissue: Choroid plexus
Condition: normal

Marker genes (1):
- Folr1 (folate receptor alpha): experiment (PMID 33958804)

Cell type: Choroid plexus cell, Choroid plexus
Papers: Neuronal ApoE upregulates MHC-I expression to drive selective neurodegeneration in Alzheimer's disease. Nature neuroscience 2021 (PMID 33958804)
